Organism: Homo sapiens
Source: Harmonizome dataset HMDB Metabolites of Enzymes
Set type: metabolite
Association: protein-metabolite associations by manual literature curation
Measurement: association by literature curation

Genes (26):
- PNLIPRP2 (pancreatic lipase related protein 2 (gene/pseudogene))
- MOGAT3 (monoacylglycerol O-acyltransferase 3)
- GPAT3 (glycerol-3-phosphate acyltransferase 3)
- PNPLA3 (patatin like domain 3, 1-acylglycerol-3-phosphate O-acyltransferase)
- PLIN4 (perilipin 4)
- LIPF (lipase F, gastric type)
- LIPE (lipase E, hormone sensitive type)
- MOGAT2 (monoacylglycerol O-acyltransferase 2)
- APOC2 (apolipoprotein C2)
- PNLIPRP1 (pancreatic lipase related protein 1)
- P4HB (prolyl 4-hydroxylase subunit beta)
- LPL (lipoprotein lipase)
- MGLL (monoglyceride lipase)
- DGAT1 (diacylglycerol O-acyltransferase 1)
- LIPG (lipase G, endothelial type)
- LIPC (lipase C, hepatic type)
- PNLIPRP3 (pancreatic lipase related protein 3)
- DGAT2 (diacylglycerol O-acyltransferase 2)
- PNPLA4 (patatin like domain 4, phospholipase and triacylglycerol lipase)
- CES1 (carboxylesterase 1)
- PNPLA2 (patatin like domain 2, triacylglycerol lipase)
- PLB1 (phospholipase B1)
- CEL (carboxyl ester lipase)
- MOGAT1 (monoacylglycerol O-acyltransferase 1)
- PNLIP (pancreatic lipase)
- MTTP (microsomal triglyceride transfer protein)

Gene set: TG(16:1(9Z)/16:0/18:3(9Z,12Z,15Z))[iso6]
Link: http://www.hmdb.ca/metabolites/HMDB10424
